U5 snRNP
Candida albicans SC5314, Gene Ontology annotations

A ribonucleoprotein complex that contains small nuclear RNA U5, a heptameric ring of Sm proteins, as well as several proteins that are unique to the U5 snRNP, most of which remain associated with the U5 snRNA both while the U5 snRNP is free or assembled into a series of spliceosomal complexes.

Identifier: GO:0005682
Synonyms: snRNP U5
Parent terms: is a spliceosomal snRNP complex
Aspect: cellular component
Evidence codes: IBA biological aspect of ancestor; IEA electronic annotation; ISO sequence orthology

Genes annotated directly (1):
- CR_00500C_A: part of, ISO PMID:17956975

Genes annotated directly: part of, IEA (7):
CAALFM_C502810WA, LSM4, LSM5, LSM6, LSM7, SMX4, SNP3

Genes annotated directly: part of, IBA (10):
CAALFM_CR06970CA SMD2 SMB1 SMX2 PRP18 SMD3 CAALFM_C500920WA PRP8 SME1 SMD1
